Organism: Homo sapiens
Source: Human Reference Atlas ASCT+B tables
Organ: ureter

Gene markers (3):
- CLDN5 (claudin 5)
- PECAM1 (platelet and endothelial cell adhesion molecule 1)
- SELE (selectin E)

Cell type: endothelial cell of ureter, ureter
Located in: lamina propria of ureter
